Compound: PD085994
Species: Homo sapiens
Database: Probes & Drugs

Targets (12):
- HSD17B10 (hydroxysteroid 17-beta dehydrogenase 10): biochemical pActivity 4.75
- TDP1 (tyrosyl-DNA phosphodiesterase 1): biochemical pActivity 4.7
- ALOX15 (arachidonate 15-lipoxygenase): biochemical pActivity 5.0
- MEN1 (menin 1): biochemical pActivity 4.45
- PTPN11 (protein tyrosine phosphatase non-receptor type 11): biochemical pActivity 5.35
- TGR: biochemical pActivity 4.35
- FFP: biochemical pActivity 4.7
- LIG1 (DNA ligase 1): biochemical pActivity 6.22
- KMT2A (lysine methyltransferase 2A): biochemical pActivity 4.45
- ALDH1A1 (aldehyde dehydrogenase 1 family member A1): biochemical pActivity 4.55
- L3MBTL1 (L3MBTL histone methyl-lysine binding protein 1): biochemical pActivity 4.55
- POLB (DNA polymerase beta): biochemical pActivity 4.65
